Refractory anemia, without ringed sideroblasts, without excess blasts
Homo sapiens, DisGeNET, all sources

UMLS: C2981142
Class: Disease or Syndrome

Score below 0.1, mostly text-mined (38):
FANCB, SF3B1, CD34, RUNX1, CDKN2B, EPO, F2R, RARS1, TP53, DERL1, ABCB7, ACHE, ALAS2, AR, BCHE, CBL, CD59, CSF1, CSF1R, CSF3, CD55, FLT3, IL3, JAK2, YBX1,
PAFAH1B1, RB1, THPO, TNF, YWHAE, GDF15, TET2, HAMP, USP42, FTMT, ASXL1, MIR29B1, MIR29B2
